# fructose-bisphosphate aldolase activity

Organism: Drosophila melanogaster
Source: Gene Ontology annotations
Aspect: molecular function
Evidence codes: IBA biological aspect of ancestor; IDA direct assay; IEA electronic annotation; IKR key residues; IMP mutant phenotype

Catalysis of the reaction: beta-D-fructose 1,6-bisphosphate = D-glyceraldehyde 3-phosphate + dihydroxyacetone phosphate.

Genes annotated directly (1):
- Ald1 (Aldolase 1): enables, IDA PMID:2128175; IMP PMID:8435847; IDA PMID:8537310; IEA; 1 more

Shown not to apply (1):
- Ald2 (Aldolase 2): enables, IKR PMID:39975507

Identifier: GO:0004332
Parent terms: is a aldehyde-lyase activity
